# il18rap

Organism: Homo sapiens
Source: Harmonizome dataset GeneRIF Biological Term Annotations
Set type: biological term
Association: gene-biological term associations from literature-supported statements describing functions of genes
Measurement: association by literature curation

interleukin 18 receptor accessory protein. The protein encoded by this gene is an accessory subunit of the heterodimeric receptor for interleukin 18 (IL18), a proinflammatory cytokine involved in inducing cell-mediated immunity. This protein enhances the IL18-binding activity of the IL18 receptor and plays a role in signaling by IL18. Mutations in this gene are associated with Crohn's disease and inflammatory bowel disease, and susceptibility to celiac disease and leprosy. Alternatively spliced transcript variants of this gene have been described, but their full-length nature is not known. [provided by RefSeq, Feb 2014] (NCBI Entrez Gene Database, 8807)

Genes (7):
- CARD9 (caspase recruitment domain family member 9)
- CCR3 (C-C motif chemokine receptor 3)
- IL18 (interleukin 18)
- IL18R1 (interleukin 18 receptor 1)
- IL18RAP (interleukin 18 receptor accessory protein)
- IL1R1 (interleukin 1 receptor type 1)
- IL33R (interleukin 33 receptor)
